small hand
Homo sapiens, Harmonizome dataset HPO Gene-Disease Associations

Disproportionately small hand. (Human Phenotype Ontology, HP_0200055)

Link: http://compbio.charite.de/hpoweb/showterm?id=HP:0200055
Set type: phenotype
Association: gene-phenotype associations by mapping disease genes to disease phenotypes
Measurement: association by data aggregation

Genes (22):
- DYNC1H1 (dynein cytoplasmic 1 heavy chain 1)
- KCNJ2 (potassium inwardly rectifying channel subfamily J member 2)
- RECQL4 (RecQ like helicase 4)
- ORC1 (origin recognition complex subunit 1)
- WDR81 (WD repeat domain 81)
- HDAC8 (histone deacetylase 8)
- ROR2 (ROR family WNT receptor 2)
- DPM1 (dolichyl-phosphate mannosyltransferase subunit 1, catalytic)
- MAGEL2 (MAGE family member L2)
- TBCE (tubulin folding cofactor E)
- MBD5 (methyl-CpG binding domain protein 5)
- WNT5A (Wnt family member 5A)
- CDKL5 (cyclin dependent kinase like 5)
- KIFBP (kinesin family binding protein)
- TRPV4 (transient receptor potential cation channel subfamily V member 4)
- POC1A (POC1 centriolar protein A)
- COL11A1 (collagen type XI alpha 1 chain)
- CCBE1 (collagen and calcium binding EGF domains 1)
- ADNP (activity dependent neuroprotector homeobox)
- NGLY1 (N-glycanase 1)
- SMC3 (structural maintenance of chromosomes 3)
- ZDHHC15 (zDHHC palmitoyltransferase 15)
